GOBP_RNA_SPLICING_VIA_ENDONUCLEOLYTIC_CLEAVAGE_AND_LIGATION
Mus musculus, MSigDB 2026.2.Mm, GO biological process

RNA splicing, via endonucleolytic cleavage and ligation

Exact source: GO:0000394

Members (13):
Tsen34, Zbtb8os, Tsen2, Tsen15, Ddx1, Trpt1, Clp1, Rtraf, Tsen54, Rtcb, AI597479, Ern1, Pyroxd1
